Organism: Danio rerio
Source: Alliance of Genome Resources curated wild-type expression
Aspect: zebrafish anatomy

Genes expressed here (2):
- LOC101883808 (kelch domain-containing protein 1): (Segmentation:14-19 somites, RNA in situ) PMID:33820883
- her8a (hairy-related 8a): (Pharyngula:Prim-5, RNA in situ) PMID:21541299; (Segmentation:14-19 somites, RNA in situ) PMID:21541299

Structure: forebrain midbrain boundary neural tube
Portion of anterior neural tube that gives rise to the forebrain midbrain boundary.
Identifier: ZFA:0007040
Synonyms: diencephalic-mesencephalic boundary neural tube
Parent terms: is a anatomical entity; is a anatomical line; part of anterior neural tube
